# Autistic Disorder

Organism: Homo sapiens
Source: DisGeNET, curated associations
Class: Mental or Behavioral Dysfunction

Associated genes (261):
- NRXN1: score 0.70; CTD, GENOMICS_ENGLAND; 4 papers
- CHD8: score 0.70; CTD, GENOMICS_ENGLAND; 2 papers
- TBR1 (T-box brain transcription factor 1): score 0.65; CTD, GENOMICS_ENGLAND; 1 papers
- PAX6: score 0.53; CTD; 1 papers
- SHANK1: score 0.53; CTD, GENOMICS_ENGLAND; 1 papers
- FMR1: score 0.50; CTD; 5 papers
- MAOA: score 0.50; CTD; 3 papers
- MECP2: score 0.50; CTD; 3 papers
- PTEN: score 0.50; CTD; 4 papers
- UBE3A: score 0.50; CTD; 3 papers
- ADNP: score 0.50; CTD; 1 papers
- CNTNAP2: score 0.50; CTD; 4 papers
- NLGN3: score 0.50; CTD; 2 papers
- NLGN4X: score 0.50; CTD; 1 papers
- SHANK3: score 0.50; CTD; 2 papers
- IL1RAPL1: score 0.46; CTD; 2 papers
- TMLHE: score 0.46; CTD; 0 papers
- CACNA1C: score 0.45; CTD; 1 papers
- TSC2: score 0.45; CTD; 1 papers
- KDM5C: score 0.44; CTD; 1 papers
- ADSL: score 0.43; CTD; 1 papers
- CHRNA7: score 0.43; CTD; 1 papers
- COMT: score 0.43; CTD; 1 papers
- GRIN2B: score 0.43; GENOMICS_ENGLAND; 1 papers
- SYNGAP1 (synaptic Ras GTPase activating protein 1): score 0.43; CTD; 1 papers
- PTCHD1: score 0.43; CTD; 1 papers
- MACROD2: score 0.43; CTD; 1 papers
- IFNG: score 0.42; CTD; 1 papers
- CSDE1: score 0.42; GENOMICS_ENGLAND; 1 papers
- JMJD1C: score 0.42; CTD; 1 papers
- NTRK2: score 0.41; CTD; 1 papers
- SNRPN: score 0.41; CTD; 0 papers
- NSD1: score 0.41; CTD; 1 papers
- AVP (arginine vasopressin): score 0.40; CTD; 1 papers
- BDNF: score 0.40; CTD; 2 papers
- DHCR7: score 0.40; CTD; 1 papers
- DPYD: score 0.40; CTD; 1 papers
- EN2: score 0.40; CTD; 4 papers
- GABRB3: score 0.40; CTD; 2 papers
- MET (MET proto-oncogene, receptor tyrosine kinase): score 0.40; CTD; 2 papers
- MTHFR: score 0.40; CTD; 1 papers
- OXTR: score 0.40; CTD; 6 papers
- RELN (reelin): score 0.40; CTD; 3 papers
- SLC6A4: score 0.40; CTD; 5 papers
- SLC25A12: score 0.40; CTD; 2 papers
- TAF1C: score 0.40; CTD; 1 papers
- BRSK2: score 0.40; GENOMICS_ENGLAND; 1 papers
- RBFOX1: score 0.40; CTD; 2 papers
- FOXP2 (forkhead box P2): score 0.40; CTD; 2 papers
- AVPR1A: score 0.39; CTD; 1 papers
- HOXA1: score 0.39; CTD; 1 papers
- IL6: score 0.39; CTD; 1 papers
- GRIK2: score 0.38; CTD; 2 papers
- DISC1: score 0.38; CTD; 2 papers
- ITGB3: score 0.37; CTD; 3 papers
- PRKN: score 0.37; CTD; 1 papers
- WNT2: score 0.37; CTD; 2 papers
- GAD1: score 0.36; CTD; 1 papers
- GLO1: score 0.36; CTD; 1 papers
- HTR2A: score 0.36; CTD; 1 papers
- NLGN1: score 0.36; CTD; 1 papers
- HLA-DRB1: score 0.35; CTD; 1 papers
- NF1: score 0.35; CTD; 1 papers
- NOS2: score 0.35; CTD; 1 papers
- NRCAM: score 0.35; CTD; 2 papers
- DOCK4: score 0.35; CTD; 1 papers
- NBEA: score 0.35; CTD; 2 papers
- CADPS2: score 0.35; CTD; 1 papers
- ADA: score 0.34; CTD; 1 papers
- AR: score 0.34; CTD; 1 papers
- ASMT: score 0.34; CTD; 1 papers
- LEP: score 0.34; CTD; 1 papers
- POMC: score 0.34; CTD; 1 papers
- MAPK3: score 0.34; CTD; 1 papers
- SEMA5A: score 0.34; CTD; 1 papers
- SHANK2: score 0.34; CTD; 2 papers
- AHI1: score 0.34; CTD; 1 papers
- ATP10A: score 0.34; CTD; 1 papers
- TPH2: score 0.34; CTD; 1 papers
- CNTN4 (contactin 4): score 0.34; CTD; 1 papers
- BCL2: score 0.33; CTD; 2 papers
- DAB1 (DAB adaptor protein 1): score 0.33; CTD; 1 papers
- DRD3: score 0.33; CTD; 1 papers
- GABRA4: score 0.33; CTD; 2 papers
- GABRA5: score 0.33; CTD; 1 papers
- GABRB1: score 0.33; CTD; 2 papers
- ITGA4: score 0.33; CTD; 1 papers
- LAMB1: score 0.33; CTD; 1 papers
- OXT: score 0.33; CTD; 2 papers
- PRKCB: score 0.33; CTD; 1 papers
- SCT: score 0.33; CTD; 4 papers
- TSC1 (TSC complex subunit 1): score 0.33; CTD; 1 papers
- ST8SIA2: score 0.33; CTD; 1 papers
- NRP2: score 0.33; CTD; 1 papers
- NRXN3: score 0.33; GENOMICS_ENGLAND; 1 papers
- MAGEL2: score 0.33; CTD; 1 papers
- IMMP2L (inner mitochondrial membrane peptidase subunit 2): score 0.33; CTD; 1 papers
- C4B: score 0.32; CTD; 2 papers
- DLX2: score 0.32; CTD; 1 papers
- DRD1: score 0.32; CTD; 1 papers
- EGF: score 0.32; CTD; 1 papers
- EIF4E: score 0.32; CTD; 0 papers
- HRAS: score 0.32; CTD; 1 papers
- IGF1: score 0.32; CTD; 1 papers
- IL10: score 0.32; CTD; 1 papers
- MARK1: score 0.32; CTD; 1 papers
- MEF2C (myocyte enhancer factor 2C): score 0.32; CTD; 1 papers
- SERPINE1 (serpin family E member 1): score 0.32; CTD; 1 papers
- PIK3CG: score 0.32; CTD; 1 papers
- PON1: score 0.32; CTD; 3 papers
- PRL: score 0.32; CTD; 1 papers
- PTGS2: score 0.32; CTD; 1 papers
- RPL10: score 0.32; CTD; 1 papers
- STX1A: score 0.32; CTD; 1 papers
- DLGAP2: score 0.32; CTD; 1 papers
- NRXN2: score 0.32; GENOMICS_ENGLAND; 0 papers
- SND1 (staphylococcal nuclease and tudor domain containing 1): score 0.32; CTD; 1 papers
- STK39: score 0.32; CTD; 1 papers
- TBL1XR1 (TBL1X/Y related 1): score 0.32; GENOMICS_ENGLAND; 1 papers
- AGAP1 (ArfGAP with GTPase domain, ankyrin repeat and PH domain 1): score 0.32; CTD; 1 papers
- DIPK2A: score 0.32; CTD; 1 papers
- SLC9A9: score 0.32; CTD; 1 papers
- ABAT: score 0.31; CTD; 1 papers
- ASIC2: score 0.31; CTD; 1 papers
- ADRB2: score 0.31; CTD; 1 papers
- APC: score 0.31; CTD; 2 papers
- AQP4: score 0.31; CTD; 1 papers
- CDH9: score 0.31; CTD; 1 papers
- CDH10: score 0.31; CTD; 1 papers
- CHRNA4: score 0.31; CTD; 1 papers
- CHRNB2: score 0.31; CTD; 1 papers
- CP: score 0.31; CTD; 1 papers
- CYP19A1: score 0.31; CTD; 1 papers
- ACE: score 0.31; CTD; 1 papers
- DHFR: score 0.31; CTD; 1 papers
- DLX1: score 0.31; CTD; 1 papers
- EGR2: score 0.31; CTD; 1 papers
- EXT1: score 0.31; CTD; 1 papers
- GABBR1: score 0.31; CTD; 2 papers
- GJA1: score 0.31; CTD; 1 papers
- GPX1: score 0.31; CTD; 1 papers
- GRIA1: score 0.31; CTD; 1 papers
- GRIN2A: score 0.31; CTD; 1 papers
- GRM8: score 0.31; CTD; 1 papers
- GSTM1: score 0.31; CTD; 1 papers
- HDLBP: score 0.31; CTD; 1 papers
- HLA-A: score 0.31; CTD; 1 papers
- HOXD11: score 0.31; CTD; 1 papers
- HTR3A (5-hydroxytryptamine receptor 3A): score 0.31; CTD; 1 papers
- HTR5A: score 0.31; CTD; 1 papers
- IL4: score 0.31; CTD; 1 papers
- IL5: score 0.31; CTD; 1 papers
- KCND2 (potassium voltage-gated channel subfamily D member 2): score 0.31; GENOMICS_ENGLAND; 1 papers
- LASP1: score 0.31; CTD; 1 papers
- MAOB: score 0.31; CTD; 1 papers
- MIF: score 0.31; CTD; 1 papers
- MYO1D: score 0.31; CTD; 1 papers
- NPAS2: score 0.31; CTD; 1 papers
- PDE4A: score 0.31; CTD; 1 papers
- PDE4B: score 0.31; CTD; 1 papers
- PECAM1: score 0.31; CTD; 1 papers
- PER1: score 0.31; CTD; 1 papers
- PITX1: score 0.31; CTD; 1 papers
- PLA2G4A: score 0.31; CTD; 1 papers
- ROBO1: score 0.31; CTD; 1 papers
- ROBO2: score 0.31; CTD; 1 papers
- RORA: score 0.31; CTD; 2 papers
- SLC1A3 (solute carrier family 1 member 3): score 0.31; CTD; 1 papers
- SLC19A1: score 0.31; CTD; 2 papers
- TDO2 (tryptophan 2,3-dioxygenase): score 0.31; CTD; 1 papers
- TNFRSF1B: score 0.31; CTD; 1 papers
- UBE2H: score 0.31; CTD; 1 papers
- VIP (vasoactive intestinal peptide): score 0.31; CTD; 1 papers
- VLDLR: score 0.31; CTD; 1 papers
- TRRAP (transformation/transcription domain associated protein): score 0.31; GENOMICS_ENGLAND; 2 papers
- CACNA1H: score 0.31; CTD; 1 papers
- GABBR2: score 0.31; CTD; 1 papers
- FARP2: score 0.31; CTD; 1 papers
- KDM5B: score 0.31; GENOMICS_ENGLAND; 1 papers
- ZMYND11 (zinc finger MYND-type containing 11): score 0.31; CTD; 1 papers
- RIMS1: score 0.31; CTD; 1 papers
- VWA8: score 0.31; CTD; 1 papers
- PASK: score 0.31; CTD; 1 papers
- CADM1: score 0.31; CTD; 1 papers
- SEZ6L2: score 0.31; CTD; 1 papers
- STXBP6: score 0.31; CTD; 1 papers
- SNTG2: score 0.31; CTD; 1 papers
- ROBO4 (roundabout guidance receptor 4): score 0.31; CTD; 1 papers
- PCDH10 (protocadherin 10): score 0.31; CTD; 1 papers
- ROBO3: score 0.31; CTD; 1 papers
- DIXDC1: score 0.31; CTD; 1 papers
- CSMD3: score 0.31; CTD; 1 papers
- RAB39B (RAB39B, member RAS oncogene family): score 0.31; CTD; 1 papers
- HTR3C: score 0.31; CTD; 1 papers
- SCAMP5: score 0.31; CTD; 1 papers
- REEP3: score 0.31; CTD; 1 papers
- ACADSB (acyl-CoA dehydrogenase short/branched chain): score 0.30; CTD; 1 papers
- ADM: score 0.30; CTD; 1 papers
- KIF1A: score 0.30; CTD; 1 papers
- BTD: score 0.30; CTD; 1 papers
- CALCA: score 0.30; CTD; 1 papers
- CAT: score 0.30; CTD; 1 papers
- CHD4: score 0.30; CTD; 1 papers
- DAO: score 0.30; CTD; 1 papers
- GABRA1: score 0.30; CTD; 1 papers
- GABRA2: score 0.30; CTD; 1 papers
- GABRA3: score 0.30; CTD; 1 papers
- GHR: score 0.30; CTD; 1 papers
- GSTP1: score 0.30; CTD; 1 papers
- GZMB: score 0.30; CTD; 1 papers
- HTN1: score 0.30; CTD; 1 papers
- HTR1B: score 0.30; CTD; 1 papers
- HTR1D: score 0.30; CTD; 1 papers
- IGF2: score 0.30; CTD; 1 papers
- IGFBP3: score 0.30; CTD; 1 papers
- IL1RN: score 0.30; CTD; 1 papers
- IL2 (interleukin 2): score 0.30; CTD; 2 papers
- IL13 (interleukin 13): score 0.30; CTD; 1 papers
- IL15: score 0.30; CTD; 1 papers
- INPP1: score 0.30; CTD; 1 papers
- KCNMA1 (potassium calcium-activated channel subfamily M alpha 1): score 0.30; CTD; 1 papers
- MCC: score 0.30; CTD; 1 papers
- MTF1: score 0.30; CTD; 1 papers
- NTF3: score 0.30; CTD; 1 papers
- NTF4: score 0.30; CTD; 2 papers
- NR4A2: score 0.30; GENOMICS_ENGLAND; 1 papers
- CNTN3: score 0.30; CTD; 1 papers
- PLAUR: score 0.30; CTD; 2 papers
- PRF1: score 0.30; CTD; 1 papers
- PRLR: score 0.30; CTD; 1 papers
- SCN7A: score 0.30; CTD; 1 papers
- SLC6A8: score 0.30; CTD; 1 papers
- STATH: score 0.30; CTD; 1 papers
- TCN2: score 0.30; CTD; 1 papers
- TF: score 0.30; CTD; 1 papers
- XDH: score 0.30; CTD; 1 papers
- XPC: score 0.30; CTD; 1 papers
- LZTR1: score 0.30; CTD; 1 papers
- MBD4: score 0.30; CTD; 1 papers
- RNF8: score 0.30; CTD; 1 papers
- CUL7: score 0.30; CTD; 1 papers
- POU6F2: score 0.30; CTD; 1 papers
- ZNF292: score 0.30; GENOMICS_ENGLAND; 1 papers
- ASTN2: score 0.30; CTD; 1 papers
- RAB11FIP5 (RAB11 family interacting protein 5): score 0.30; CTD; 1 papers
- AGO1: score 0.30; GENOMICS_ENGLAND; 1 papers
- DLL1: score 0.30; GENOMICS_ENGLAND; 1 papers
- SLC40A1: score 0.30; CTD; 1 papers
- FBXO40 (F-box protein 40): score 0.30; CTD; 1 papers
- UPB1: score 0.30; CTD; 1 papers
- MBD3: score 0.30; CTD; 1 papers
- KMT2E: score 0.30; GENOMICS_ENGLAND; 1 papers
- WDFY4: score 0.30; CTD; 1 papers
- COP1: score 0.30; CTD; 1 papers
- KAT8: score 0.30; GENOMICS_ENGLAND; 1 papers
- GPR155: score 0.30; CTD; 1 papers
- JAKMIP1: score 0.30; CTD; 1 papers
- PLD5: score 0.30; CTD; 1 papers
- ZNF713: score 0.30; GENOMICS_ENGLAND; 1 papers
- MIR106B: score 0.30; CTD; 1 papers
- MIR23A: score 0.30; CTD; 1 papers

UMLS: C0004352
